Organism: Mus musculus
Source: Gene Ontology annotations
Aspect: molecular function
Evidence codes: IBA biological aspect of ancestor; IDA direct assay; IMP mutant phenotype; ISO sequence orthology; ISS sequence or structural similarity; TAS traceable author statement

Genes annotated directly (6):
- Enpp6: enables, IDA PMID:15788404; IBA
- Gde1: enables, IMP PMID:21801852; IBA; ISS PMID:10760272
- Gdpd4: enables, IBA
- Gpcpd1: enables, TAS
- Gdpd5: enables, ISO; IBA
- Gdpd2: enables, IBA

GO term: glycerophosphodiester phosphodiesterase activity
Catalysis of the reaction: a glycerophosphodiester + H2O = an alcohol + sn-glycerol 3-phosphate.
Identifier: GO:0008889
Parent terms: is a phosphoric diester hydrolase activity
